Organism: Homo sapiens
Source: ChEA3 tissue library, osteoblast
Content: genes co-expressed with the factor in samples of this tissue

Co-expressed genes (300):
ARID1A, SETD5, PRRC2C, GPATCH8, UBP1, ATP2A2, OTUD4, FAM120A, ATXN7, ATXN1L, SETD2, LARP4B, MTCL2, PRDM2, EP300, FOXJ2, RBBP6, BCL9, MAML1, PHF8, SEC24B, SON, TRRAP, RPRD2, SCAF4,
BCOR, NCOA6, RBFOX2, SMURF1, SLC7A6, PUM1, MORC2, SEC16A, NIPBL, DAGLA, ANKRD17, TOP2B, KAT6A, ZNF318, AHRR, KMT2D, TNRC6A, NSD1, BACE1, NCOR1, AP1G1, CTNND1, CHAMP1, ANKRD52, ARHGAP35,
USP7, IKZF4, RBAK, TAF1, MCM3AP, ZBTB21, TAF4, PPP1R12A, RERE, MPRIP, MED1, TMEM43, SEC24D, CDC42BPB, CUL1, FKBP15, SUN2, CTC-281F24.5, HNRNPDL, PHF2, YTHDF1, KIF1B, SMC5, VANGL1, SSH1,
ZNF629, DENND11, PPP1R15B, PDPK1, FHIP2A, CDK12, USP47, FAM193A, HIPK1, TLN1, WASF2, DAG1, PLEKHG2, SRCAP, FAM168B, CBLL1, PPRC1, FARP2, BPTF, TASOR2, WIZ, FUBP3, AMER1, GLYR1, N4BP1,
ADNP, POM121, ZNF398, ZNF217, USP42, PRP4K, PRR14L, YAP1, ARHGEF7, WDR82, AADAT, SETD1B, ZBTB5, ENTPD4, AMMECR1L, FAM120B, UBQLN2, GPR75, MTF1, FLNA, TJP1, SMG7, SUN1, CLCF1, ZNF41,
BRD4, ELF4, PRDM4, ZNF142, PURB, PPIL2, VCL, TADA2B, UBE3C, FZD7, AREL1, GIT2, RNF111, INO80, NOTCH1, RC3H2, GBF1, EIF4G3, EIF4G2, CHD8, EIF4G1, ZNF304, ASAP1, CREBBP, ZNF532,
MYSM1, DROSHA, CAMKK2, UGDH, TFCP2, NCOA1, TET3, THOC2, SCAF8, BAHCC1, ZNF827, PROSER1, ANKRD11, EP400, MED14, ZBTB39, ARCN1, FKTN, MTDH, AKAP1, PPP4R3A, OXSR1, DVL3, ZNF507, MIDEAS,
AMMECR1, AFF4, RAF1, ICE1, ZNF275, KMT2E, LAMC1, PCGF3, ZNF512B, CAMSAP1, LIX1L, DICER1, ROCK1, ERBB2, ZNF134, FBXO11, LPCAT4, WAC, CILK1, DZIP1L, TENT4A, CRTC3, PHF12, UBAP2L, KMT2A,
POGK, LARP1, ZMYND11, BCL9L, KLHL20, ZNF182, ATRN, TRAPPC10, RP4-682C21.2, CNTNAP1, LMTK2, RNF216, GALNT2, GANAB, KDM2A, TMEM131, MYH9, PDPR, CCNT2, HNRNPA1P49, ARHGEF17, CBL, WDFY1, TPM4, WIPF2,
POM121C, SYN1, TNFAIP1, ZNF146, NAV1, CHSY1, TRAK1, MIA3, ANO6, POFUT1, ZNF597, TBC1D25, C2CD2, WWC3, QKI, ZBED4, LPGAT1, NEK3, CCNJ, ELMO2, FN1, UBN1, POLR3B, WWC2, EXTL3,
ASXL2, CCDC47, SEPTIN2, RIMKLB, CARM1, IPO8, SYNJ1, LSM14A, EFCAB14, SPECC1L, QSER1, BICRAL, PDLIM5, PAK2, JRKL, SS18L1, MBTPS2, TAF5L, PBRM1, HIVEP1, OSBP, TYW1, PHLPP2, KRAS, SMAD3,
TGOLN2, ENTPD5, SLC41A1, AGPAT3, MICAL1, YTHDC2, SMAP2, TMEM131L, FNBP4, YLPM1, SEPTIN9, PLAGL1, MAGED1, XPO6, SACS, SRRM1, MARCHF6, KMT5B, ATF7, ZNF155, SLAIN2, RRBP1, IREB2, MAML2, RP11-521C10.1

Transcription factor: SPEN (spen family transcriptional repressor)
